Structure: pons ventricular layer
Species: Mus musculus
Database: Alliance of Genome Resources curated wild-type expression
Identifier: EMAPA:17566
Parent terms: is a metencephalon basal plate ventricular layer; part of pons
Aspect: anatomical structure

Genes expressed here (397):
- 1810010H24Rik: (TS23, RNA in situ) PMID:21267068
- 2310033P09Rik: (TS23, RNA in situ) PMID:21267068
- 2810459M11Rik: (TS23, RNA in situ) PMID:21267068
- 9530091C08Rik: (TS23, RNA in situ) PMID:21267068
- A130088B03Rik: (TS23, RNA in situ) PMID:21267068
- Abat: (TS23, RNA in situ) PMID:21267068
- Abca1: (TS23, RNA in situ) PMID:21267068
- Abcd2: (TS23, RNA in situ) PMID:21267068
- Abhd4: (TS23, RNA in situ) PMID:21267068
- Abtb2: (TS23, RNA in situ) PMID:21267068
- Acadl: (TS23, RNA in situ) PMID:21267068
- Ackr3: (TS23, RNA in situ) PMID:21267068
- Acot1: (TS23, RNA in situ) PMID:21267068
- Acox1 (acyl-Coenzyme A oxidase 1, palmitoyl): (TS23, RNA in situ) PMID:21267068
- Actl6a: (TS23, RNA in situ) PMID:21267068
- Adamts16: (TS23, RNA in situ) PMID:21267068
- Adcyap1r1: (TS23, RNA in situ) PMID:21267068
- Add3: (TS23, RNA in situ) PMID:21267068
- Adgrv1: (TS23, RNA in situ) PMID:21267068
- Adhfe1: (TS23, RNA in situ) PMID:21267068
- Afap1l2: (TS23, RNA in situ) PMID:21267068
- Alcam: (TS23, RNA in situ) PMID:21267068
- Aldh1l1: (TS23, RNA in situ) PMID:21267068
- Aldh6a1: (TS23, RNA in situ) PMID:21267068
- Aldoart2: (TS23, RNA in situ) PMID:21267068
- Aldoc: (TS23, RNA in situ) PMID:21267068
- Anxa1: (TS23, RNA in situ) PMID:21267068
- Appl2: (TS23, RNA in situ) PMID:21267068
- Aqp4: (TS23, RNA in situ) PMID:21267068
- Arhgap24 (Rho GTPase activating protein 24): (TS23, RNA in situ) PMID:21267068
- Arhgef26: (TS23, RNA in situ) PMID:21267068
- Arhgef4: (TS23, RNA in situ) PMID:21267068
- Armc2: (TS23, RNA in situ) PMID:21267068
- Arsg: (TS23, RNA in situ) PMID:21267068
- Asb4: (TS23, RNA in situ) PMID:21267068
- Asrgl1: (TS23, RNA in situ) PMID:21267068
- Atp1b2: (TS23, RNA in situ) PMID:21267068
- BC024139: (TS23, RNA in situ) PMID:21267068
- Bcan: (TS23, RNA in situ) PMID:21267068
- Bicd2: (TS23, RNA in situ) PMID:21267068
- Birc2: (TS23, RNA in situ) PMID:21267068
- Boc: (TS23, RNA in situ) PMID:21267068
- C230071H18Rik: (TS23, RNA in situ) PMID:21267068
- Cachd1: (TS23, RNA in situ) PMID:21267068
- Cacnb2: (TS23, RNA in situ) PMID:21267068
- Cand2: (TS23, RNA in situ) PMID:21267068
- Casp6: (TS23, RNA in situ) PMID:21267068
- Ccdc60: (TS23, RNA in situ) PMID:21267068
- Ccn2: (TS23, RNA in situ) PMID:21267068
- Cd164: (TS23, RNA in situ) PMID:21267068
- Cd81: (TS23, RNA in situ) PMID:21267068
- Cd9: (TS23, RNA in situ) PMID:21267068
- Cdc42ep4: (TS23, RNA in situ) PMID:21267068
- Cds1: (TS23, RNA in situ) PMID:21267068
- Cercam (cerebral endothelial cell adhesion molecule): (TS23, RNA in situ) PMID:21267068
- Cfap69: (TS23, RNA in situ) PMID:21267068
- Ckb: (TS23, RNA in situ) PMID:21267068
- Ckm: (TS23, RNA in situ) PMID:21267068
- Clxn: (TS23, RNA in situ) PMID:21267068
- Cmtm8: (TS23, RNA in situ) PMID:21267068
- Cntn1: (TS23, RNA in situ) PMID:21267068
- Col2a1 (collagen, type II, alpha 1): (TS23, RNA in situ) PMID:21267068
- Col4a5: (TS23, RNA in situ) PMID:21267068
- Coq8b: (TS23, RNA in situ) PMID:21267068
- Cpne2: (TS23, RNA in situ) PMID:21267068
- Cpt1a: (TS23, RNA in situ) PMID:21267068
- Crym (crystallin, mu): (TS23, RNA in situ) PMID:21267068
- Csrnp3 (cysteine-serine-rich nuclear protein 3): (TS23, RNA in situ) PMID:21267068
- Cst3: (TS23, RNA in situ) PMID:21267068
- Ctbs: (TS23, RNA in situ) PMID:21267068
- Ctso: (TS23, RNA in situ) PMID:21267068
- Cx3cl1: (TS23, RNA in situ) PMID:21267068
- Cxcr4: (TS23, RNA in situ) PMID:21267068
- Cybrd1: (TS23, RNA in situ) PMID:21267068
- Cyp2j9: (TS23, RNA in situ) PMID:21267068
- Daam2: (TS23, RNA in situ) PMID:21267068
- Dazap2 (DAZ associated protein 2): (TS23, RNA in situ) PMID:21267068
- Dbx1: (TS23, RNA in situ) PMID:21267068
- Dclk1: (TS23, RNA in situ) PMID:21267068
- Ddah1: (TS23, RNA in situ) PMID:21267068
- Dennd11: (TS23, RNA in situ) PMID:21267068
- Dhcr24: (TS23, RNA in situ) PMID:21267068
- Dhrs3: (TS23, RNA in situ) PMID:21267068
- Dipk1c: (TS23, RNA in situ) PMID:21267068
- Dkk3: (TS23, RNA in situ) PMID:21267068
- Dll1: (TS23, RNA in situ) PMID:21267068
- Dmd: (TS23, RNA in situ) PMID:21267068
- Dnajb13: (TS23, RNA in situ) PMID:21267068
- Dner: (TS23, RNA in situ) PMID:21267068
- Draxin: (TS23, RNA in situ) PMID:21267068
- Drc3: (TS23, RNA in situ) PMID:21267068
- Dtna: (TS23, RNA in situ) PMID:21267068
- Dtx4: (TS23, RNA in situ) PMID:21267068
- Ednrb: (TS23, RNA in situ) PMID:21267068
- Eeig2 (EEIG family member 2): (TS23, RNA in situ) PMID:21267068
- Efnb1: (TS23, RNA in situ) PMID:21267068
- Efnb3: (TS23, RNA in situ) PMID:21267068
- Egfr: (TS23, RNA in situ) PMID:21267068
- Emp2: (TS23, RNA in situ) PMID:21267068
- Enpp2 (ectonucleotide pyrophosphatase/phosphodiesterase 2): (TS23, RNA in situ) PMID:21267068; (TS21, RNA in situ) PMID:17366625
- Epdr1: (TS23, RNA in situ) PMID:21267068
- Ephb1: (TS23, RNA in situ) PMID:21267068
- Eps15: (TS20, RNA in situ) PMID:7566980; (TS23, RNA in situ) PMID:21267068
- Erbb2 (erb-b2 receptor tyrosine kinase 2): (TS23, RNA in situ) PMID:21267068
- Erbb4: (TS23, RNA in situ) PMID:21267068
- Etv5: (TS23, RNA in situ) PMID:21267068
- Eva1c: (TS23, RNA in situ) PMID:21267068
- Exo1: (TS23, RNA in situ) PMID:21267068
- Ext1: (TS23, RNA in situ) PMID:21267068
- Ezr: (TS23, RNA in situ) PMID:21267068
- F3: (TS23, RNA in situ) PMID:21267068
- Fabp7: (TS23, RNA in situ) PMID:21267068
- Fam110d: (TS23, RNA in situ) PMID:21267068
- Fam167a: (TS23, RNA in situ) PMID:21267068
- Fam180a: (TS23, RNA in situ) PMID:21267068
- Fat3: (TS23, RNA in situ) PMID:21267068
- Fermt2: (TS23, RNA in situ) PMID:21267068
- Fgf15: (TS23, RNA in situ) PMID:21267068
- Fgfbp3 (fibroblast growth factor binding protein 3): (TS23, RNA in situ) PMID:21267068
- Fgfrl1: (TS23, RNA in situ) PMID:21267068
- Fhad1: (TS23, RNA in situ) PMID:21267068
- Firre: (TS23, RNA in situ) PMID:21267068
- Fkbp1a: (TS23, RNA in situ) PMID:21267068
- Flrt3: (TS23, RNA in situ) PMID:21267068
- Foxb1: (TS23, RNA in situ) PMID:21267068
- Frzb: (TS23, RNA in situ) PMID:21267068
- Fzd9: (TS23, RNA in situ) PMID:21267068
- Gabrd: (TS23, RNA in situ) PMID:21267068
- Galnt16 (polypeptide N-acetylgalactosaminyltransferase 16): (TS23, RNA in situ) PMID:21267068
- Gatd3a: (TS23, RNA in situ) PMID:21267068
- Gcsh (glycine cleavage system protein H (aminomethyl carrier)): (TS23, RNA in situ) PMID:21267068
- Gli2: (TS23, RNA in situ) PMID:21267068
- Glis3: (TS23, RNA in situ) PMID:21267068
- Gm12680: (TS23, RNA in situ) PMID:21267068
- Gnai2: (TS23, RNA in situ) PMID:21267068
- Gng12: (TS23, RNA in situ) PMID:21267068
- Gpam: (TS23, RNA in situ) PMID:21267068
- Gpc4: (TS23, RNA in situ) PMID:21267068
- Gpd1 (glycerol-3-phosphate dehydrogenase 1 (soluble)): (TS23, RNA in situ) PMID:21267068
- Gpm6b: (TS23, RNA in situ) PMID:21267068
- Gpt2: (TS23, RNA in situ) PMID:21267068
- Gramd1c: (TS23, RNA in situ) PMID:21267068
- Grb10: (TS23, RNA in situ) PMID:21267068
- Greb1l: (TS23, RNA in situ) PMID:21267068
- Gsap: (TS23, RNA in situ) PMID:21267068
- Gsta4: (TS23, RNA in situ) PMID:21267068
- Gstm1 (glutathione S-transferase, mu 1): (TS23, RNA in situ) PMID:21267068
- Gstm5: (TS23, RNA in situ) PMID:21267068
- Gsx1 (GS homeobox 1): (TS21, RNA in situ) PMID:25224259
- H1f5 (H1.5 linker histone, cluster member): (TS23, RNA in situ) PMID:21267068
- H2ac19: (TS23, RNA in situ) PMID:21267068
- H2az2: (TS23, RNA in situ) PMID:21267068
- Hacl1: (TS23, RNA in situ) PMID:21267068
- Hadh: (TS23, RNA in situ) PMID:21267068
- Hdac8: (TS23, RNA in situ) PMID:21267068
- Hes1: (TS23, RNA in situ) PMID:21267068
- Hes5: (TS23, RNA in situ) PMID:21267068
- Hkdc1: (TS23, RNA in situ) PMID:21267068
- Hopx: (TS23, RNA in situ) PMID:21267068
- Hs3st3a1: (TS23, RNA in situ) PMID:21267068
- Hsd11b2: (TS23, RNA in situ) PMID:21267068
- Hsd17b4: (TS23, RNA in situ) PMID:21267068
- Ide (insulin degrading enzyme): (TS23, RNA in situ) PMID:21267068
- Idi1: (TS23, RNA in situ) PMID:21267068
- Igdcc4: (TS23, RNA in situ) PMID:21267068
- Igsf8: (TS23, RNA in situ) PMID:21267068
- Iqcg: (TS23, RNA in situ) PMID:21267068
- Iqgap2: (TS23, RNA in situ) PMID:21267068
- Iqsec1: (TS23, RNA in situ) PMID:21267068
- Irx1: (TS23, RNA in situ) PMID:21267068
- Irx2: (TS23, RNA in situ) PMID:21267068
- Irx3: (TS23, RNA in situ) PMID:21267068
- Itgb8: (TS23, RNA in situ) PMID:21267068
- Itsn1: (TS23, RNA in situ) PMID:21267068
- Jag1: (TS23, RNA in situ) PMID:21267068
- Jam3 (junction adhesion molecule 3): (TS23, RNA in situ) PMID:21267068
- Kcne5: (TS23, RNA in situ) PMID:21267068
- Kcnj10: (TS23, RNA in situ) PMID:21267068
- Kcnk2: (TS23, RNA in situ) PMID:21267068
- Kcnmb4: (TS23, RNA in situ) PMID:21267068
- Kif1b: (TS23, RNA in situ) PMID:21267068
- Kif21a: (TS23, RNA in situ) PMID:21267068
- Kitl: (TS23, RNA in situ) PMID:21267068
- Klf15: (TS23, RNA in situ) PMID:21267068
- Klhl35 (kelch-like 35): (TS23, RNA in situ) PMID:21267068
- Klhl5 (kelch-like 5): (TS23, RNA in situ) PMID:21267068
- Kpna1: (TS23, RNA in situ) PMID:21267068
- Lamp1 (lysosomal-associated membrane protein 1): (TS23, RNA in situ) PMID:21267068
- Lgi3: (TS23, RNA in situ) PMID:21267068
- Litaf: (TS23, RNA in situ) PMID:21267068
- Lmcd1: (TS23, RNA in situ) PMID:21267068
- Lrp1: (TS23, RNA in situ) PMID:21267068
- Lrp2: (TS23, RNA in situ) PMID:21267068
- Lrp4: (TS23, RNA in situ) PMID:21267068
- Lrrn1: (TS23, RNA in situ) PMID:21267068
- Lrrn3: (TS21, RNA in situ) PMID:14643680
- Ltbp3 (latent transforming growth factor beta binding protein 3): (TS23, RNA in situ) PMID:21267068
- Luzp2: (TS23, RNA in situ) PMID:21267068
- Lxn: (TS23, RNA in situ) PMID:21267068
- Man2b2: (TS23, RNA in situ) PMID:21267068
- Mcm2: (TS23, RNA in situ) PMID:21267068
- Med25: (TS23, RNA in situ) PMID:21267068
- Mesd: (TS23, RNA in situ) PMID:21267068
- Metrn: (TS23, RNA in situ) PMID:21267068
- Metrnl: (TS23, RNA in situ) PMID:21267068
- Mfge8: (TS23, RNA in situ) PMID:21267068
- Mgst1: (TS23, RNA in situ) PMID:21267068
- Mib1: (TS23, RNA in situ) PMID:21267068
- Mid1: (TS23, RNA in situ) PMID:21267068
- Mir9-2hg: (TS23, RNA in situ) PMID:21267068
- Mir9-3hg: (TS23, RNA in situ) PMID:21267068
- Mlc1: (TS23, RNA in situ) PMID:21267068
- Mmd2: (TS23, RNA in situ) PMID:21267068
- Mpdz: (TS23, RNA in situ) PMID:21267068
- Mrps18c: (TS23, RNA in situ) PMID:21267068
- Msmo1: (TS23, RNA in situ) PMID:21267068
- Mt3: (TS23, RNA in situ) PMID:21267068
- Mthfd1: (TS23, RNA in situ) PMID:21267068
- Mtmr10: (TS23, RNA in situ) PMID:21267068
- Muc1: (TS23, RNA in situ) PMID:21267068
- Mybl1: (TS23, RNA in situ) PMID:21267068
- Myo10: (TS23, RNA in situ) PMID:21267068
- Myo1b (myosin IB): (TS23, RNA in situ) PMID:21267068
- Myorg: (TS23, RNA in situ) PMID:21267068
- Nbl1: (TS23, RNA in situ) PMID:21267068
- Ncapg: (TS23, RNA in situ) PMID:21267068
- Nckap5: (TS23, RNA in situ) PMID:21267068
- Ndnf: (TS23, RNA in situ) PMID:21267068
- Ndrg2: (TS23, RNA in situ) PMID:21267068
- Nedd9: (TS23, RNA in situ) PMID:21267068; (TS20, immunohistochemistry) PMID:18282814
- Neurod1: (TS23, RNA in situ) PMID:21267068
- Neurod2: (TS23, RNA in situ) PMID:21267068
- Neurod4: (TS23, RNA in situ) PMID:21267068
- Neurog2: (TS23, RNA in situ) PMID:21267068
- Nherf1: (TS23, RNA in situ) PMID:21267068
- Nhlh1 (nescient helix loop helix 1): (TS23, RNA in situ) PMID:21267068
- Nhlh2: (TS23, RNA in situ) PMID:21267068
- Nid1: (TS23, RNA in situ) PMID:21267068
- Ninj1: (TS23, RNA in situ) PMID:21267068
- Notch1: (TS23, RNA in situ) PMID:21267068
- Notch2: (TS23, RNA in situ) PMID:21267068
- Npas3: (TS23, RNA in situ) PMID:21267068
- Npc2: (TS23, RNA in situ) PMID:21267068
- Nrarp: (TS23, RNA in situ) PMID:21267068
- Ntn1 (netrin 1): (TS23, RNA in situ) PMID:21267068
- Ntn4: (TS23, RNA in situ) PMID:21267068
- Nuak2: (TS23, RNA in situ) PMID:21267068
- Nwd1: (TS23, RNA in situ) PMID:21267068
- Odad1: (TS23, RNA in situ) PMID:21267068
- Olig1: (TS23, RNA in situ) PMID:21267068; (TS22, RNA in situ) PMID:10719889; 1 more
- Olig2: (TS22, RNA in situ) PMID:10719889; (TS21, RNA in situ) PMID:10719889
- Onecut1: (TS23, RNA in situ) PMID:21267068
- Osbpl3: (TS23, RNA in situ) PMID:21267068
- P2rx4: (TS23, RNA in situ) PMID:21267068
- P4ha3: (TS23, RNA in situ) PMID:21267068
- Pacrg: (TS23, RNA in situ) PMID:21267068
- Pald1: (TS23, RNA in situ) PMID:21267068
- Pam: (TS23, RNA in situ) PMID:21267068
- Pamr1: (TS23, RNA in situ) PMID:21267068
- Paqr6: (TS23, RNA in situ) PMID:21267068
- Paqr7: (TS23, RNA in situ) PMID:21267068
- Pard3b: (TS23, RNA in situ) PMID:21267068
- Pawr: (TS23, RNA in situ) PMID:21267068
- Pax3: (TS23, RNA in situ) PMID:21267068
- Pax6: (TS23, RNA in situ) PMID:21267068
- Pbxip1: (TS23, RNA in situ) PMID:21267068
- Pcna: (TS23, RNA in situ) PMID:21267068
- Pcp4: (TS23, RNA in situ) PMID:21267068
- Pcx: (TS23, RNA in situ) PMID:21267068
- Pdcd7: (TS23, RNA in situ) PMID:21267068
- Pdlim4 (PDZ and LIM domain 4): (TS23, RNA in situ) PMID:21267068
- Pdpn: (TS23, RNA in situ) PMID:21267068
- Pea15a: (TS23, RNA in situ) PMID:21267068
- Pea15b-ps: (TS23, RNA in situ) PMID:21267068
- Per2: (TS23, RNA in situ) PMID:21267068
- Pfkm (phosphofructokinase, muscle): (TS23, RNA in situ) PMID:21267068
- Pgpep1: (TS23, RNA in situ) PMID:21267068
- Phlpp1: (TS23, RNA in situ) PMID:21267068
- Pif1: (TS23, RNA in situ) PMID:21267068
- Pimreg: (TS23, RNA in situ) PMID:21267068
- Pla2g5: (TS23, RNA in situ) PMID:21267068
- Pla2g7: (TS23, RNA in situ) PMID:21267068
- Pld2: (TS23, RNA in situ) PMID:21267068
- Plekha2: (TS23, RNA in situ) PMID:21267068
- Plekha7: (TS23, RNA in situ) PMID:21267068
- Plod1: (TS23, RNA in situ) PMID:21267068
- Plpp3: (TS23, RNA in situ) PMID:21267068
- Plxdc2 (plexin domain containing 2): (TS23, RNA in situ) PMID:21267068
- Plxnb2: (TS23, RNA in situ) PMID:21267068
- Pou3f3: (TS23, RNA in situ) PMID:21267068
- Ppp1r9a (protein phosphatase 1, regulatory subunit 9A): (TS23, RNA in situ) PMID:21267068
- Ppt1: (TS23, RNA in situ) PMID:21267068
- Prex1: (TS23, RNA in situ) PMID:21267068
- Prex2: (TS23, RNA in situ) PMID:21267068
- Prox1: (TS23, RNA in situ) PMID:21267068
- Psat1: (TS23, RNA in situ) PMID:21267068
- Psme3: (TS23, RNA in situ) PMID:21267068
- Psph: (TS23, RNA in situ) PMID:21267068
- Ptch1: (TS23, RNA in situ) PMID:21267068
- Pter (phosphotriesterase related): (TS23, RNA in situ) PMID:21267068
- Ptpn4: (TS23, RNA in situ) PMID:21267068
- Qki: (TS23, RNA in situ) PMID:21267068
- Qsox1: (TS23, RNA in situ) PMID:21267068
- Rad51: (TS23, RNA in situ) PMID:21267068
- Rasa3: (TS23, RNA in situ) PMID:21267068
- Rassf2: (TS23, RNA in situ) PMID:21267068
- Rassf4: (TS23, RNA in situ) PMID:21267068
- Rcc2: (TS23, RNA in situ) PMID:21267068
- Rcn1: (TS23, RNA in situ) PMID:21267068
- Rcn2: (TS23, RNA in situ) PMID:21267068
- Reep3 (receptor accessory protein 3): (TS23, RNA in situ) PMID:21267068
- Rfx2: (TS23, RNA in situ) PMID:21267068
- Rfx4: (TS23, RNA in situ) PMID:21267068
- Rgma: (TS23, RNA in situ) PMID:21267068
- Rgs20: (TS23, RNA in situ) PMID:21267068
- Rilpl1: (TS23, RNA in situ) PMID:21267068
- Rlbp1: (TS23, RNA in situ) PMID:21267068
- Rnf13: (TS23, RNA in situ) PMID:21267068
- Rnf144b: (TS23, RNA in situ) PMID:21267068
- Rnf180: (TS23, RNA in situ) PMID:21267068
- Rpa1 (replication protein A1): (TS23, RNA in situ) PMID:21267068
- Rps27l: (TS23, RNA in situ) PMID:21267068
- Rrm1: (TS23, RNA in situ) PMID:21267068
- Sall3 (spalt like transcription factor 3): (TS23, RNA in situ) PMID:21267068
- Sass6: (TS23, RNA in situ) PMID:21267068
- Scd3: (TS23, RNA in situ) PMID:21267068
- Sdf2l1: (TS23, RNA in situ) PMID:21267068
- Sema6a: (TS23, RNA in situ) PMID:21267068
- Serpine2: (TS23, RNA in situ) PMID:21267068
- Sfxn5: (TS23, RNA in situ) PMID:21267068
- Shc3: (TS23, RNA in situ) PMID:21267068
- Siae: (TS23, RNA in situ) PMID:21267068
- Sil1: (TS23, RNA in situ) PMID:21267068
- Sipa1l2: (TS23, RNA in situ) PMID:21267068
- Slc13a1: (TS23, RNA in situ) PMID:21267068
- Slc17a8: (TS23, RNA in situ) PMID:21267068
- Slc1a3: (TS23, RNA in situ) PMID:21267068
- Slc27a1: (TS23, RNA in situ) PMID:21267068
- Slc35f1: (TS23, RNA in situ) PMID:21267068
- Slc39a1: (TS23, RNA in situ) PMID:21267068
- Slc39a12: (TS23, RNA in situ) PMID:21267068
- Slc4a4: (TS23, RNA in situ) PMID:21267068
- Slc6a11: (TS23, RNA in situ) PMID:21267068
- Slc6a9: (TS23, RNA in situ) PMID:21267068
- Slc7a10: (TS23, RNA in situ) PMID:21267068
- Slc7a3: (TS23, RNA in situ) PMID:21267068
- Slc9d1: (TS23, RNA in situ) PMID:21267068
- Slco1a1: (TS23, RNA in situ) PMID:21267068
- Slitrk6: (TS21, RNA in situ) PMID:14643680
- Smad5: (TS23, RNA in situ) PMID:21267068
- Smoc1: (TS23, RNA in situ) PMID:21267068
- Snx5: (TS23, RNA in situ) PMID:21267068
- Socs4: (TS23, RNA in situ) PMID:21267068
- Sox1: (TS23, RNA in situ) PMID:21267068
- Sox2: (TS20, immunohistochemistry) PMID:18282814; (TS23, RNA in situ) PMID:21267068
- Sox8: (TS23, RNA in situ) PMID:21267068
- Sox9: (TS23, RNA in situ) PMID:21267068
- Specc1: (TS23, RNA in situ) PMID:21267068
- Spice1: (TS23, RNA in situ) PMID:21267068
- Spink4: (TS23, RNA in situ) PMID:21267068
- Spon1: (TS23, RNA in situ) PMID:21267068
- Srl: (TS23, RNA in situ) PMID:21267068
- Stxbp6 (syntaxin binding protein 6 (amisyn)): (TS23, RNA in situ) PMID:21267068
- Tcf7l2: (TS23, RNA in situ) PMID:21267068
- Tctn2: (TS23, RNA in situ) PMID:21267068
- Tead2: (TS23, RNA in situ) PMID:21267068
- Tgif2: (TS23, RNA in situ) PMID:21267068
- Tifa: (TS23, RNA in situ) PMID:21267068
- Timp3: (TS23, RNA in situ) PMID:21267068
- Timp4: (TS23, RNA in situ) PMID:21267068
- Tmem138: (TS23, RNA in situ) PMID:21267068
- Tmem47: (TS23, RNA in situ) PMID:21267068
- Tnfaip8: (TS23, RNA in situ) PMID:21267068
- Tox3 (TOX high mobility group box family member 3): (TS23, RNA in situ) PMID:21267068
- Tpp1: (TS23, RNA in situ) PMID:21267068
- Tppp3 (tubulin polymerization-promoting protein family member 3): (TS23, RNA in situ) PMID:21267068
- Trak1: (TS23, RNA in situ) PMID:21267068
- Trim9: (TS23, RNA in situ) PMID:11960705; (TS23, RNA in situ) PMID:21267068; 1 more
- Trmt10c: (TS23, RNA in situ) PMID:21267068
- Trps1: (TS23, RNA in situ) PMID:21267068
- Tspan7: (TS23, RNA in situ) PMID:21267068
- Ttc12: (TS23, RNA in situ) PMID:21267068
- Ttll3: (TS23, RNA in situ) PMID:21267068
- Ttyh1: (TS23, RNA in situ) PMID:21267068
- Ttyh2: (TS23, RNA in situ) PMID:21267068
- Ubr5: (TS23, RNA in situ) PMID:21267068
- Ung (uracil DNA glycosylase): (TS23, RNA in situ) PMID:21267068
- Urod: (TS23, RNA in situ) PMID:21267068
- Vit: (TS23, RNA in situ) PMID:21267068
- Vps37b: (TS23, RNA in situ) PMID:21267068
- Vsx2: (TS23, RNA in situ) PMID:21267068
- Zcchc7: (TS23, RNA in situ) PMID:21267068
- Zfp219: (TS23, RNA in situ) PMID:21267068
- Zfp36l1: (TS23, RNA in situ) PMID:21267068
- Zfp637: (TS23, RNA in situ) PMID:21267068
- Zfp703: (TS23, RNA in situ) PMID:21267068
- Zim1: (TS23, RNA in situ) PMID:21267068
